Organism: Homo sapiens
Source: Harmonizome dataset GO Molecular Function Annotations 2023
Set type: molecular function
Association: gene-molecular function associations from curated gene annotations
Measurement: association by literature curation

Genes (9):
- ENTPD7 (ectonucleoside triphosphate diphosphohydrolase 7)
- ENTPD2 (ectonucleoside triphosphate diphosphohydrolase 2)
- ENTPD3 (ectonucleoside triphosphate diphosphohydrolase 3)
- ENTPD6 (ectonucleoside triphosphate diphosphohydrolase 6)
- ENTPD5 (ectonucleoside triphosphate diphosphohydrolase 5)
- ENTPD8 (ectonucleoside triphosphate diphosphohydrolase 8)
- CANT1 (calcium activated nucleotidase 1)
- ENTPD1 (ectonucleoside triphosphate diphosphohydrolase 1)
- ENTPD4 (ectonucleoside triphosphate diphosphohydrolase 4)

Gene set: UDP phosphatase activity
Catalysis of the reaction: UDP + H2O = UMP + phosphate. (Gene Ontology, GO_0045134)
Link: http://amigo.geneontology.org/amigo/term/GO:0045134
